# PDE8A

Organism: Homo sapiens
Source: miEAA, miRTarBase mature

microRNAs (2):
- hsa-miR-183-5p
- hsa-miR-33a-5p
